Phenotype: abnormal abducens nerve morphology
Species: Mus musculus
Database: Mouse Genome Informatics, Mammalian Phenotype annotations of single-gene genotypes
Description: any structural anomaly of the sixth cranial nerve, which originates in the abducens nucleus of the pons and sends motor fibers to the lateral rectus muscles of the eye
Identifier: MP:0001070
Synonyms: abnormal CN-VI morphology
Parent terms: is a abnormal cranial nerve morphology
Child terms with annotated genes: absent abducens nerve (3)

Genes whose perturbation gives this phenotype (2):
- Egr2 (early growth response 2): Egr2<tm1Pch>/Egr2<tm1Pch> PMID:7903221
- Kif21a (kinesin family member 21A): Kif21a<tm1.1Ece>/Kif21a<tm1.1Ece> PMID:24656932

Further genes annotated to more specific terms (3):
Psph, D930028M14Rik, Trp53bp2
